Gene list: regulation of proteolysis
Species: Homo sapiens
Database: Harmonizome dataset GO Biological Process Annotations 2025
Description: Any process that modulates the frequency, rate or extent of the hydrolysis of a peptide bond or bonds within a protein. (Gene Ontology, GO_0030162)
Link: http://amigo.geneontology.org/amigo/term/GO:0030162
Set type: biological process
Association: gene-biological process associations from curated gene annotations
Measurement: association by literature curation

Genes (54):
- CSTB (cystatin B)
- HDAC2 (histone deacetylase 2)
- DNAJC1 (DnaJ heat shock protein family (Hsp40) member C1)
- SPOPL (speckle type BTB/POZ protein like)
- IST1 (IST1 factor associated with ESCRT-III)
- PARL (presenilin associated rhomboid like)
- TSPAN15 (tetraspanin 15)
- RNF139 (ring finger protein 139)
- CYFIP2 (cytoplasmic FMR1 interacting protein 2)
- CST4 (cystatin S)
- FBXW11 (F-box and WD repeat domain containing 11)
- TM4SF20 (transmembrane 4 L six family member 20)
- NEDD8 (NEDD8 ubiquitin like modifier)
- PLAT (plasminogen activator, tissue type)
- BTRC (beta-transducin repeat containing E3 ubiquitin protein ligase)
- ASPH (aspartate beta-hydroxylase)
- TSPAN17 (tetraspanin 17)
- CLN3 (CLN3 lysosomal/endosomal transmembrane protein, battenin)
- CLN6 (CLN6 transmembrane ER protein)
- AURKAIP1 (aurora kinase A interacting protein 1)
- BAK1 (BCL2 antagonist/killer 1)
- AKT1 (AKT serine/threonine kinase 1)
- TSPAN5 (tetraspanin 5)
- CDK5 (cyclin dependent kinase 5)
- SPOP (speckle type BTB/POZ protein)
- TBC1D10A (TBC1 domain family member 10A)
- TRIM32 (tripartite motif containing 32)
- OGT (O-linked N-acetylglucosamine (GlcNAc) transferase)
- RHOBTB3 (Rho related BTB domain containing 3)
- CAPN3 (calpain 3)
- CASP8 (caspase 8)
- HDAC6 (histone deacetylase 6)
- BAD (BCL2 associated agonist of cell death)
- PLK1 (polo like kinase 1)
- PRSS37 (serine protease 37)
- GSAP (gamma-secretase activating protein)
- SERPINE2 (serpin family E member 2)
- FADD (Fas associated via death domain)
- SERPINB4 (serpin family B member 4)
- CLN8 (CLN8 transmembrane ER and ERGIC protein)
- SERPINB13 (serpin family B member 13)
- BAG6 (BAG cochaperone 6)
- STUB1 (STIP1 homology and U-box containing protein 1)
- SHH (sonic hedgehog signaling molecule)
- FGFR4 (fibroblast growth factor receptor 4)
- TRAF3 (TNF receptor associated factor 3)
- PLAUR (plasminogen activator, urokinase receptor)
- SERPINB3 (serpin family B member 3)
- TTF2 (transcription termination factor 2)
- CSTA (cystatin A)
- KNG1 (kininogen 1)
- UBXN2A (UBX domain protein 2A)
- PERP (p53 apoptosis effector related to PMP22)
- CST3 (cystatin C)
